# GPI anchor biosynthetic process

Organism: Danio rerio
Source: Gene Ontology annotations
Aspect: biological process
Evidence codes: IBA biological aspect of ancestor; IEA electronic annotation; ISS sequence or structural similarity

The chemical reactions and pathways resulting in the formation of a glycosylphosphatidylinositol (GPI) anchor that attaches some membrane proteins to the lipid bilayer of the cell membrane. The phosphatidylinositol group is linked via the C-6 hydroxyl residue of inositol to a carbohydrate chain which is itself linked to the protein via an ethanolamine phosphate group, its amino group forming an amide linkage with the C-terminal carboxyl of the protein. Some GPI anchors have variants on this canonical linkage.

Genes annotated directly (4):
- pgap2 (post-GPI attachment to proteins 2): involved in, ISS; IBA
- pigb (phosphatidylinositol glycan anchor biosynthesis, class B): involved in, IBA; IEA
- pigm (phosphatidylinositol glycan anchor biosynthesis, class M): involved in, IEA; ISS; IBA
- slc30a5 (solute carrier family 30 member 5): acts upstream of positive effect, ISS

Genes annotated directly: involved in, IEA (6):
pgap3, mppe1, pigg, pigl, pigp, pigx

Genes annotated directly: involved in, IEA; IBA (5):
pigv, piga, pigo, pign, pigw

Identifier: GO:0006506
Synonyms: glycosylphosphatidylinositol biosynthesis; glycosylphosphatidylinositol biosynthetic process; GPI anchor anabolism; GPI anchor biosynthesis; GPI anchor formation; GPI anchor synthesis
Parent terms: is a GPI anchor metabolic process; is a glycolipid biosynthetic process; is a glycerophospholipid biosynthetic process; part of GPI anchored protein biosynthesis
